Organism: Rattus norvegicus
Source: Alliance of Genome Resources disease annotations
Evidence codes: IEA electronic annotation

Associated genes (1):
- Tert (telomerase reverse transcriptase): implicated via orthology, IEA based on TERT (Hsa)

Disease: autosomal dominant dyskeratosis congenita 2
A dyskeratosis congenita that has material basis in an autosomal dominant mutation of the TERT gene on chromosome 5p15.33.
Identifier: DOID:0070016
Synonyms: DKCA2
Parent terms: is a Autosomal Dominant Dyskeratosis Congenita
